GO term: regulation of homologous chromosome segregation
Species: Homo sapiens
Database: Gene Ontology annotations
Description: Any process that modulates the rate, frequency, or extent of homologous chromosome segregation, the cell cycle process in which replicated homologous chromosomes are organized and then physically separated and apportioned to two sets during the first division of the meiotic cell cycle. Each replicated chromosome, composed of two sister chromatids, aligns at the cell equator, paired with its homologous partner; this pairing off, referred to as synapsis, permits genetic recombination. One homolog (both sister chromatids) of each morphologic type goes into each of the resulting chromosome sets.
Identifier: GO:0060629
Parent terms: is a regulation of chromosome segregation; is a regulation of reproductive process
Regulates: regulates homologous chromosome segregation
Aspect: biological process
Evidence codes: IEA electronic annotation; IMP mutant phenotype; ISS sequence or structural similarity

Genes annotated directly (3):
- C9orf78 (chromosome 9 open reading frame 78): involved in, IMP PMID:35167828
- HORMAD1 (HORMA domain containing 1): involved in, ISS; IEA
- IHO1 (interactor of HORMAD1 1): involved in, ISS; IEA
